Organism: Mus musculus
Source: miEAA, miRWalk GO mature

microRNAs (26):
- mmu-let-7b-5p
- mmu-miR-103-3p
- mmu-miR-122-5p
- mmu-miR-128-3p
- mmu-miR-137-3p
- mmu-miR-149-5p
- mmu-miR-150-5p
- mmu-miR-15a-5p
- mmu-miR-16-5p
- mmu-miR-17-5p
- mmu-miR-182-5p
- mmu-miR-20b-5p
- mmu-miR-223-3p
- mmu-miR-23b-3p
- mmu-miR-24-3p
- mmu-miR-297a-5p
- mmu-miR-301b-3p
- mmu-miR-324-3p
- mmu-miR-340-5p
- mmu-miR-34b-5p
- mmu-miR-425-5p
- mmu-miR-541-5p
- mmu-miR-758-3p
- mmu-miR-7b-5p
- mmu-miR-9-5p
- mmu-miR-93-5p

microRNA set: GO0048844 artery morphogenesis
